Organism: Mus musculus
Source: CellMarker 2.0
Tissue: Spinal cord
Condition: normal

Marker genes (2):
- Cspg4 (chondroitin sulfate proteoglycan 4): review (PMID 34132743)
- Pdgfrb (platelet derived growth factor receptor, beta polypeptide): review (PMID 34132743)

Cell type: Pericyte, Spinal cord
Cell Ontology: CL:0000669
Papers: Single-cell analysis of the cellular heterogeneity and interactions in the injured mouse spinal cord. The Journal of experimental medicine 2021 (PMID 34132743)
